Organism: Sus scrofa
Source: Gene Ontology annotations
Aspect: biological process
Evidence codes: IEA electronic annotation; ISS sequence or structural similarity

Genes annotated directly (3):
- INHBB (inhibin subunit beta B): involved in, IEA
- LEP (leptin): involved in, ISS; IEA
- STAT3 (signal transducer and activator of transcription 3): involved in, ISS

Further genes annotated to more specific terms (3):
- LEPR (leptin receptor)
- MKKS (MKKS centrosomal shuttling protein)
- UGCG (UDP-glucose ceramide glucosyltransferase)

GO term: cellular response to leptin stimulus
Any process that results in a change in state or activity of a cell (in terms of movement, secretion, enzyme production, gene expression, etc.) as a result of a leptin stimulus. Leptin is a hormone manufactured primarily in the adipocytes of white adipose tissue, and the level of circulating leptin is directly proportional to the total amount of fat in the body. It plays a key role in regulating energy intake and energy expenditure, including appetite and metabolism.
Identifier: GO:0044320
Parent terms: is a cellular response to hormone stimulus; is a response to leptin
Child terms with annotated genes: leptin-mediated signaling pathway (5)
